19118092-TableS1
Homo sapiens, Enrichr library GeneSigDB

Study: PMID:19118092
Set type: gene signatures transcribed from tables of published papers
Resource: https://pubmed.ncbi.nlm.nih.gov/22110038/

Genes (9):
CASP12, CCL6, COL3A1, ELN, F2R, IL6ST, SERPINF1, TGFB1, TIMP2
